tinea unguium
Rattus norvegicus, Rat Genome Database disease ontology annotations

A dermatophytosis that results in fungal infection located in nail, has material basis in Ascomycota fungi that belong to a group called dermatophytes, which cause separation of the nail plate from the nail bed and has symptom thickening of subungueal area. Sometimes, white islands are seen on the external nail plates. These gradually coalesce until the entire nail plate is involved.

Identifier: DOID:13074
Synonyms: cellulitis and abscess of buttock; cellulitis and abscess of face; cellulitis and abscess of finger; cellulitis and abscess of finger and toe; cellulitis and abscess of gluteal region; cellulitis and abscess of trunk
Parent terms: is a nail disease; is a dermatophytosis
Evidence codes: ISO sequence orthology

Genes annotated directly (4):
- Aire (autoimmune regulator): ISO from ClinVar PMID:25741868
- Kcnq3 (potassium voltage-gated channel subfamily Q member 3): ISO from ClinVar PMID:28492532
- Rnu6atac (RNA, U6atac small nuclear): ISO from ClinVar PMID:25741868
- Stat1 (signal transducer and activator of transcription 1): ISO from ClinVar PMID:21714643
